# Aluminium Overload

Organism: Homo sapiens
Source: Harmonizome dataset DisGeNET Gene-Disease Associations
Set type: disease
Association: gene-disease associations curated from genetic association studies
Measurement: genetic association by data aggregation from genome-wide association and other genetic association studies

Genes (9):
ALOX5, PIK3CB, PIK3CD, PIK3CA, MT-CO2, CYSLTR1, PIK3CG, PTGS2, BDNF

Link: https://www.disgenet.org/browser/0/1/0/C3495831
